Relations of Homo sapiens CCNA1 in curated interaction databases, through Pathway Commons

CCNA1 interacts with ACAT2 (IntAct) [PMID 17353931]; ACLY (IntAct) [PMID 17353931]; ANAPC4 (BioGRID) [PMID 25859049]; APEX1 (IntAct) [PMID 17353931]; ARID2 (HPRD) [PMID 15159402]; ATXN2L (IntAct) [PMID 17353931]; BRCA1 (BIND/HPRD) [PMID 9244350, 10373534]; BRCA2 (BioGRID) [PMID 26387543]; CABLES1 (HPRD) [PMID 11733001]; CAPZA1 (IntAct) [PMID 17353931]; CCAR2 (IntAct/BioGRID) [PMID 17353931]; CCNA2 (IntAct/BioGRID/HPRD) [PMID 7969176, 11884610, 26186194, 28514442, 33961781]; CDC20 (BioGRID) [PMID 10679238, 19477924, 25859049]; CDC25A (BioGRID/HPRD) [PMID 10926775, 27432908]; CDK1 (BIND/BioGRID/HPRD) [PMID 1628647, 7799941, 8463339, 8565853, 16009130]; CDK2 (BIND/IntAct/BioGRID/HPRD) [PMID 7799941, 7969176, 8397206, 8463339, 8565853, 9041194 and 20 more]; CDKN1A (BIND/IntAct/BioGRID/HPRD) [PMID 7478582, 8756624, 10022926, 12383116, 15232106, 16009130 and 5 more]; CDKN1B (BIND/IntAct/BioGRID/HPRD) [PMID 7478582, 10022926, 15583032, 16774918, 18692475, 25483085 and 4 more]; CDT1 (IntAct/BioGRID) [PMID 14993212, 15004027, 15138268, 31160578]; CKS1B (BioGRID) [PMID 19786724]; CKS2 (BioGRID) [PMID 19786724]; COPS5 (IntAct/BioGRID) [PMID 21145461]; COPS6 (IntAct/BioGRID) [PMID 21145461]; CSNK1D (IntAct) [PMID 17353931]; CSNK1E (IntAct) [PMID 17353931].
CCNA1 interacts with CTNNB1 (BioGRID) [PMID 14985333]; CUL1 (IntAct/BioGRID) [PMID 9663463, 21145461]; CUX1 (BioGRID) [PMID 11584018]; E2F1 (BIND/BioGRID/HPRD) [PMID 7969176, 10022926, 16774918]; EIF3F (IntAct) [PMID 17353931]; EIF3I (IntAct) [PMID 17353931]; EP300 (BioGRID) [PMID 21930790]; EXO1 (BioGRID) [PMID 24705021]; FOXM1 (HPRD) [PMID 16504183]; FZR1 (BioGRID) [PMID 11340163, 16413484, 18722180, 19477924, 23972993, 31420536 and 1 more]; GANAB (IntAct) [PMID 17353931]; GOT2 (IntAct) [PMID 17353931]; GPS2 (BIND/BioGRID/HPRD) [PMID 15159402]; H1-1 (BIND/BioGRID) [PMID 8397206, 8463339, 8565853, 9860976]; H1-5 (BioGRID) [PMID 11259605, 16191191]; H2BC1 (BioGRID) [PMID 8565853]; HECW2 (BioGRID) [PMID 24163370]; INCA1 (BioGRID/HPRD) [PMID 15159402]; KLHDC9 (BioGRID/HPRD) [PMID 15159402]; LARP4B (IntAct) [PMID 17353931]; LRPPRC (IntAct) [PMID 17353931]; LRRC59 (IntAct) [PMID 17353931]; MCC (IntAct/BioGRID) [PMID 17353931]; MCM2 (IntAct) [PMID 17353931]; MCM3 (IntAct) [PMID 17353931].
CCNA1 interacts with MCM4 (BIND/IntAct/BioGRID/HPRD) [PMID 15232106, 16519687]; MCM6 (BIND/IntAct/BioGRID/HPRD) [PMID 15232106]; MTHFD1 (IntAct) [PMID 17353931]; MYBL2 (BioGRID/HPRD) [PMID 10593981, 11264176]; NFYA (BioGRID) [PMID 21930790]; NFYB (BioGRID) [PMID 21930790]; NPAT (BioGRID) [PMID 10995387]; OAT (IntAct) [PMID 17353931]; ORC1 (IntAct) [PMID 11931757]; ORC2 (IntAct) [PMID 11931757]; PAICS (IntAct) [PMID 17353931]; PFAS (IntAct) [PMID 17353931]; PGR (BioGRID) [PMID 15601848]; PPP1CA (BioGRID) [PMID 17274640]; PPP2CB (IntAct) [PMID 17353931]; PRKN (IntAct/BioGRID) [PMID 12628165, 32814053]; PROCA1 (BioGRID/HPRD) [PMID 15159402]; PSMA2 (BioGRID) [PMID 25859049]; PSMD6 (IntAct) [PMID 17353931]; PTK2 (IntAct/BioGRID) [PMID 17353931, 25241761]; RACK1 (BIND/BioGRID/HPRD) [PMID 15159402]; RB1 (BioGRID/HPRD) [PMID 9139732, 10022926]; RBL1 (BioGRID/HPRD) [PMID 10022926, 11884610]; RBL2 (BioGRID/HPRD) [PMID 10022926]; RBM4 (BIND/BioGRID/HPRD) [PMID 15159402].
CCNA1 interacts with RPA1 (BioGRID) [PMID 8397206]; SAMHD1 (BioGRID) [PMID 27815502]; SEC13 (IntAct) [PMID 17353931]; SKP2 (BioGRID) [PMID 10652300, 16774918, 17308064, 19270695]; SP1 (BioGRID) [PMID 11598016]; SRC (BioGRID) [PMID 15601848]; STOML2 (IntAct) [PMID 17353931]; TGFB1I1 (IntAct/BioGRID) [PMID 17353931]; TP53 (BioGRID) [PMID 21930790]; TRAF3IP1 (IntAct) [PMID 31413325]; TRIM28 (IntAct) [PMID 17353931]; TUFM (IntAct) [PMID 17353931]; USP2 (BioGRID) [PMID 22370483]; VHL (IntAct) [PMID 17353931]; VPS18 (IntAct/BioGRID) [PMID 17353931]; WEE1 (BioGRID) [PMID 19858290]; XPO5 (IntAct) [PMID 17353931]; XRCC6 (BIND/BioGRID/HPRD) [PMID 15159402].
CCNA1 is in a complex with CDK1 (IntAct) [PMID 14681455]; CDK2 (IntAct/CORUM) [PMID 7969176, 14681455]; E2F1 (CORUM) [PMID 7969176]; TFDP1 (CORUM) [PMID 7969176].